Life stage: 470 min post first-cleavage Ce
Species: Caenorhabditis elegans
Database: WormBase development annotations
Description: The time period encompassing the 470th minute post first cleavage at 20 Centigrade with respect to Sulston's lineage tree.
Identifier: WBls:0000581
Parent terms: is a occurrent; is a C. elegans life stage occurring during 2-fold embryo; part of 2-fold embryo Ce

Genes expressed at this stage: WBPaper00040986 (56):
pal-1, C50F7.5, lin-39, unc-130, nhr-23, F21D5.9, zip-8, lsy-27, pha-4, C25D7.10, sdz-28, nhr-69, ceh-16, moe-3, ttx-3, ama-1, egl-5, lin-26, glp-1, saeg-2, nfyb-1, pgp-3, cep-1, myrf-2, sup-37,
mnm-2, dhhc-10, cdc-5L, attf-4, eor-1, dsl-1, nhr-68, ges-1, R144.3, cnd-1, ceh-43, elt-6, alr-1, gadr-1, die-1, fkh-4, rbm-26, elt-1, egl-27, tbx-8, swsn-7, madf-10, ceh-41, rad-54.L2, mab-5,
nhr-49, ceh-6, tps-2, nhr-25, nhr-171, ceh-21
